CD9 (Homo sapiens): relations recorded in MSigDB transcription factor motif sets

CD9 has its expression controlled by HSF1; REPIN1; SP1; STAT1; TCF3.